Organism: Homo sapiens
Source: miEAA, miRWalk GO mature

microRNAs (66):
hsa-miR-215-5p, hsa-miR-197-3p, hsa-miR-130a-3p, hsa-let-7e-5p, hsa-miR-17-5p, hsa-miR-26a-5p, hsa-miR-145-5p, hsa-miR-1-3p, hsa-miR-148b-3p, hsa-miR-19b-3p, hsa-miR-7-5p, hsa-miR-148a-3p, hsa-miR-423-3p, hsa-miR-130b-5p, hsa-miR-130b-3p, hsa-miR-125b-5p, hsa-miR-296-3p, hsa-miR-122-5p, hsa-miR-192-5p, hsa-miR-30b-5p, hsa-miR-9-5p, hsa-miR-375-3p, hsa-miR-132-3p, hsa-miR-23b-3p, hsa-miR-335-5p,
hsa-miR-30d-5p, hsa-miR-22-3p, hsa-miR-625-5p, hsa-miR-152-3p, hsa-miR-15a-5p, hsa-miR-615-3p, hsa-miR-221-3p, hsa-let-7i-5p, hsa-miR-193b-3p, hsa-miR-210-3p, hsa-miR-93-5p, hsa-miR-19a-3p, hsa-miR-181a-5p, hsa-miR-92a-3p, hsa-miR-1226-3p, hsa-miR-106b-5p, hsa-miR-15b-5p, hsa-miR-34a-5p, hsa-miR-125a-3p, hsa-miR-125a-5p, hsa-miR-383-5p, hsa-miR-484, hsa-let-7b-5p, hsa-miR-124-3p, hsa-miR-23a-3p,
hsa-miR-18a-3p, hsa-miR-203a-3p, hsa-miR-92b-3p, hsa-miR-183-5p, hsa-miR-30c-5p, hsa-miR-320a-3p, hsa-miR-155-5p, hsa-miR-26b-5p, hsa-miR-489-3p, hsa-miR-362-3p, hsa-miR-98-5p, hsa-miR-146a-5p, hsa-miR-16-5p, hsa-miR-218-5p, hsa-miR-20a-5p, hsa-miR-128-3p

microRNA set: GO0060337 type i interferon mediated signaling pathway
